# HNF1B (HNF1 homeobox B)

Organism: Homo sapiens
Source: ChEA3 tissue library, osteoblast
Content: genes co-expressed with the factor in samples of this tissue

Co-expressed genes (300):
MSI1, CDH19, HMGN1P14, RP11-350G24.2, TBR1, ABC7-42418200C9.1, LRTM1, FGF8, MTHFD2P1, ELAVL3, DPP6, FFAR2, RPS3AP46, AC008686.1, ADAMTS18, AC004386.4, PPM1N, GRIA4, MINAR2, OPRK1, RPGRIP1, RP11-93O17.2, FOXB1, FABP5P3, RP11-43P5.1,
GRM3, OR8B5P, GCM1, LILRB1, SCUBE1, UBTFL9, SLC25A48, IFNL3P1, NIFKP4, EFR3B, EEF1A1P31, KLLN, AC091493.1, NMUR2, NOVA1, MTCO1P12, TEDDM1, CELF4, CHST5, AC073055.2, RP11-628J14.1, ADRB1, RP11-113I24.1, SIX3, IL1RAPL1,
FAM110D, ANKS1B, CTD-2285G11.1, GPR35, AC018892.3, ADAMDEC1, RP11-529A4.4, BCDIN3D, ATP8A2, UTS2, CELF5, SLC45A2, CTD-2049O17.1, RP11-210L7.1, ALG1L14P, APOOP4, ARF4P4, B4GALNT2P1, BNIP3P23, CCNHP1, CFTRP1, MRPS35P2, MTCYBP11, OR2L6P, OR2V1,
OR5H7P, RBM48P1, RP11-265D20.1, RP11-342A23.1, RP11-585K6.2, RP11-856M7.7, AC063979.1, ASH2LP1, NDUFS5P2, OR13C5, RP11-325O24.1, RP11-440D17.2, CFL1P7, CTD-2309H9.4, GSTA11P, QTRT1P1, RP11-790I12.4, TRBV24OR9-2, IL36B, SIGLEC9, OOSP1, CLEC19A, AC018512.1, CUBNP2, SPRR2A,
DCDC2C, TFEC, RALA, MORC1, TRBV30, C3orf85, IL36RN, MEMO1P4, GUCA1C, RP13-977E11.1, SOX17, SPANXN3, RAP1GAP, AC009518.3, OR9I2P, PGAM1P1, OOSP2, SERPINA9, CYLC1, MTATP6P31, OR4C15, RP11-131O15.2, HSPD1P14, CNOT4P1, RP11-419M24.4,
RP11-383B24.3, HTR2C, RP11-84O12.3, FBXL16, PNLIPRP3, PSG2, RP1-253B10.1, AC009237.17, AC009238.7, MTHFD2P3, RP11-407A16.1, KCNA3, MTND4P5, VDAC1P10, IL36A, RP11-747H12.1, RP11-261B23.1, CYP11B2, RP11-299H22.3, USP27X, CRB1, CEACAMP7, UBXN10, TRIM51HP, CTTNBP2,
RP5-964H19.2, PPFIA3, AKR1C5P, AC010731.4, MTCO3P24, CEACAMP10, LRRN3, DIRC1, IMMP1LP2, TM4SF19, RP11-329N22.2, CXCL9, UBTFL11, SULT1A1, RP1-34L19.1, MIR9-1HG, RP11-93L14.1, RPL17P12, RP11-521D12.4, KCTD4, SMCO3, KRTAP2-4, NAP1L2, SUPT20HL2, CTD-2320J21.1,
NALF2, LCP1, RP11-241F15.9, SOD1P3, RP11-126O22.5, SOD1P2, THEM7P, ODAPH, COL6A6, RGS3, STOX2, ENTHD1, SERPINA12, NR3C2, CDHR1, PCDH17, KIF1A, OR4A16, RRAGD, SLCO2B1, FRG2MP, ABCB10P4, SERPINB2, SCG2, RP11-109G23.1,
RP11-151H2.1, TRIM45, VIPR1, RP5-928E24.4, P2RY13, MUC7, HCN4, CCRL2, PNMA6A, ZPR1P1, MOSPD1, HAO1, GPR85, SIGLEC6, SCAMP5, FTH1P6, HMGN1P18, RP11-72M10.4, PHEX, AC073135.7, SEPTIN14P13, SEPTIN14P3, SEPT14P9, HORMAD2, SEZ6,
GRM8, CTD-2028E8.1, RP11-178H8.3, EPHX4, RHOXF2B, GIPC2, GPR27, SLC22A9, L1TD1, AC023347.2, KCTD8, DDX39BP2, PPP2R2C, OR13G1, AC073387.2, FCER2, MPZL3, SIGLEC18P, PGAM1P4, P2RY1, RXFP3, HMGB3P8, SCIN, ANKRD34B, DBX1,
HS3ST2, PAX5, RP3-455H14.1, CYCSP35, RP1-97D16.1, ATP6V0E1, CH507-42P11.2, RP11-564P9.1, FRG2KP, P2RY10, MS4A2, DTX1, FAM174B, FOLR3, HSF2BP, PCDHA13, ATP6V1H, RSL24D1P9, TMPRSS11B, UBTFL6, NXNP1, AC002429.5, CEACAMP11, AC003958.1, KRT41P,
B4GALNT1, TBC1D7, RPS6P21, AICDA, SC5D, SLC17A6, ADCY5, NOVA2, ZNF66, RAB6D, HDAC9, SLC25A3P1, CYB561A3, NPM1P49, KLF2P3, LIPG, SDK2, PNPLA3, NPTXR, PANX2, AC138028.1, RNF128, SPRING1, GDAP1, RP11-59E19.3
